GO term: glycophagy
Species: Mus musculus
Database: Gene Ontology annotations
Description: The selective degradation of glycogen by macroautophagy.
Identifier: GO:0061723
Parent terms: is a glycogen catabolic process; is a macroautophagy
Aspect: biological process
Evidence codes: IBA biological aspect of ancestor; IEA electronic annotation; IMP mutant phenotype; ISO sequence orthology; ISS sequence or structural similarity

Genes annotated directly (3):
- Stbd1 (starch binding domain 1): involved in, IMP PMID:20810658; ISS; IBA; IEA
- Gabarapl1 (GABA type A receptor associated protein like 1): involved in, IMP PMID:20810658
- Gaa (glucosidase, alpha, acid): involved in, IMP PMID:12739885; ISO PMID:24417

Genes annotated directly: involved in, IBA (9):
Atg12, Atg2a, Atg2b, Atg3, Rb1cc1, Wdr45, Wdr45b, Wipi1, Wipi2
